Set: GOMF_CYSTEINE_TYPE_ENDOPEPTIDASE_REGULATOR_ACTIVITY_INVOLVED_IN_APOPTOTIC_PROCESS
Species: Mus musculus
Database: MSigDB 2026.2.Mm, GO molecular function
Description: cysteine-type endopeptidase regulator activity involved in apoptotic process
Exact source: GO:0043028

Members (38):
- Tnfrsf10b (tumor necrosis factor receptor superfamily, member 10b)
- Cd27 (CD27 antigen)
- Naip6 (NLR family, apoptosis inhibitory protein 6)
- Serpinb9e (serine (or cysteine) peptidase inhibitor, clade B, member 9e)
- Casp8 (caspase 8)
- Naip2 (NLR family, apoptosis inhibitory protein 2)
- Serpinb9c (serine (or cysteine) peptidase inhibitor, clade B, member 9c)
- Serpinb9g (serine (or cysteine) peptidase inhibitor, clade B, member 9g)
- Serpinb9d (serine (or cysteine) peptidase inhibitor, clade B, member 9d)
- Birc5 (baculoviral IAP repeat-containing 5)
- Casp8ap2 (caspase 8 associated protein 2)
- Birc3 (baculoviral IAP repeat-containing 3)
- Tnfaip8 (tumor necrosis factor, alpha-induced protein 8)
- Ctsh (cathepsin H)
- Foxl2 (forkhead box L2)
- Rack1 (receptor for activated C kinase 1)
- Gas6 (growth arrest specific 6)
- Serpinb9b (serine (or cysteine) peptidase inhibitor, clade B, member 9b)
- Atp2a3 (ATPase, Ca++ transporting, ubiquitous)
- Naip1 (NLR family, apoptosis inhibitory protein 1)
- Naip5 (NLR family, apoptosis inhibitory protein 5)
- Prdx3 (peroxiredoxin 3)
- Bcl2l1 (BCL2-like 1)
- Birc7 (baculoviral IAP repeat-containing 7)
- Ngf (nerve growth factor)
- Nkx3-1 (NK3 homeobox 1)
- Tnfsf14 (tumor necrosis factor (ligand) superfamily, member 14)
- Serpinb9h (serine (or cysteine) peptidase inhibitor, clade B, member 9h)
- Vil1 (villin 1)
- Nol3 (nucleolar protein 3 (apoptosis repressor with CARD domain))
- Serpinb9 (serine (or cysteine) peptidase inhibitor, clade B, member 9)
- Birc2 (baculoviral IAP repeat-containing 2)
- Apaf1 (apoptotic peptidase activating factor 1)
- Bcl2a1d (B cell leukemia/lymphoma 2 related protein A1d)
- Bcl10 (B cell leukemia/lymphoma 10)
- Prdx5 (peroxiredoxin 5)
- Xiap (X-linked inhibitor of apoptosis)
- Serpinb9f (serine (or cysteine) peptidase inhibitor, clade B, member 9f)
